Organism: Homo sapiens
Source: Human Phenotype Ontology gene annotations

Genes with this phenotype in their diseases (13):
- ARL6 (ARF like GTPase 6): Bardet-Biedl syndrome 1 (OMIM:209900, 1/1)
- ARSG (arylsulfatase G): Usher syndrome, type 4 (OMIM:618144, 1/1)
- BBS1 (Bardet-Biedl syndrome 1): Bardet-Biedl syndrome 1 (OMIM:209900, 1/1)
- CCDC28B (coiled-coil domain containing 28B): Bardet-Biedl syndrome 1 (OMIM:209900, 1/1)
- CFAP418 (cilia and flagella associated protein 418): bardet-biedl syndrome 21 (OMIM:617406)
- CFH (complement factor H): Autosomal dominant drusen (ORPHA:75376, frequent)
- CFI (complement factor I): Autosomal dominant drusen (ORPHA:75376, frequent)
- EFEMP1 (EGF-like fibulin extracellular matrix protein 1): Autosomal dominant drusen (ORPHA:75376, frequent)
- GUCA1A (guanylate cyclase activator 1A): Central areolar choroidal dystrophy (ORPHA:75377, very frequent)
- GUCY2D (guanylate cyclase 2D, retinal): Central areolar choroidal dystrophy (ORPHA:75377, very frequent)
- POMGNT1 (protein O-linked mannose N-acetylglucosaminyltransferase 1 (beta 1,2-)): retinitis pigmentosa 76 (OMIM:617123)
- PRPH2 (peripherin 2): Central areolar choroidal dystrophy (ORPHA:75377, very frequent)
- TLCD3B (TLC domain containing 3B): cone-rod dystrophy 22 (OMIM:619531, 1/4)

Phenotype: Hyperautofluorescent macular lesion
Increased amount of autofluorescence in the macula as ascertained by fundus autofluorescence imaging.
Identifier: HP:0030631
Parent terms: is a Hyperautofluorescent retinal lesion
